GTPase inhibitor activity
Schizosaccharomyces pombe, Gene Ontology annotations

Stops, prevents or reduces the activity of any enzyme that catalyzes the hydrolysis of GTP to GDP and orthophosphate.

Identifier: GO:0005095
Parent terms: is a enzyme inhibitor activity; is a GTPase regulator activity
Aspect: molecular function
Evidence codes: EXP inferred from experiment

Genes annotated directly (1):
- yta4 (ATPase Msp1): enables, EXP (has input dnm1; occurs in cytoplasmic side of mitochondrial outer membrane; part of negative regulation of mitochondrial fission) PMID:37590302
